# IRF3 (interferon regulatory factor 3)

Organism: Homo sapiens
Source: RegNetwork

Targets (170):
H2AC7, GRIP1, EVI5L, ZNFX1, NUBPL, AP4S1, FNBP4, HECTD1, H4C2, LRCH4, G3BP1, CXCL11, H2BC14, TUBB4B, RBM15, NAIF1, DCAF11, SEC22B, PPIB, TLR3, IFNB1, PCNA-AS1, IKBKG, SNORD12C, ABCC2,
ZNF77, RNF5P1, CD40, H2BC7, DRC3, MGME1, ZSWIM1, GOLPH3L, FLAD1, STRN3, TOM1L2, TRIM48, H2AC12, SP1, PRDX1, SARNP, PURA, SNORD12B, H2AC14, SOCS2, H2BC8, DHX32, EIF2AK3, ZSWIM3, ZNF687,
ROCK1P1, PABPN1, ARHGAP5-AS1, BAZ2A, TBK1, RFX1, PMF1, ZFAS1, ORMDL2, RAB5B, H2BC3, H2AC20, FBXO33, HSPA5, RNF5, CBX5, SP2, H2AC4, TICAM2, H2AC21, H3C2, GPR108, MAVS, PNN, CREBBP,
RALGAPA1, ANP32E, TICAM1, CKS1B, MBIP, TLR4, PSMA3-AS1, UBE2C, ARHGAP5, CXCL9, SNX5, ENSA, KMT5C, RBM39, SRP54, PDE4DIP, AJUBA, DHRS2, IFNA1, KATNB1, H4C5, SLC25A25, NGDN, AKAP8L, IFT27,
H3C4, SERPINB2, ZNF718, ANKHD1, SCFD1, NBPF1, HNRNPA1P10, TOP2A, PIAS4, H2AC11, MTMR12, ANKHD1-EIF4EBP3, SKA2, ANKRD30BL, ILF2, TRAPPC6B, PROSER3, RELA, H2AC8, KHSRP, H2BC21, NUMB, SNORD12, FANK1, ZBP1,
SMURF2, H2AC6, BAGE5, ARID4A, PIN1, CCL2, BAGE2, TNPO1, PRR11, IRF5, H4C9, CD86, FBXO24, STIP1, HNRNPA1, ATP5F1B, SNORD17, BAGE3, IKBKE, CD80, IRF7, CXCL10, BAGE, HNRNPC, IRF3,
BAGE4, H2BC12, DNM2, ACOT8, OSBP, SYT1, H2BC5, SNORD59B, H2BC4, CENPA, SNORD59A, CCL5, AGPAT1, GBA1LP, ZNF595, SHC1, EP300, H2BC11, IFNL1, FRG1BP
